Organism: Homo sapiens
Source: Harmonizome dataset NURSA Protein Complexes
Set type: protein complex
Association: protein-protein complex associations by identification of protein in complex recovered using IP-MS
Measurement: protein complex by immuno-precipitation followed by mass spectrometry

Genes (23):
ASAP2 CLASP1 CLIP1 CORO1C DBT DDX17 DLAT EFHB EPS8L1 HSPA5 HSPB1 IDH3G NONO NSUN4 PCBP1 PCBP2 PDHX SEPTIN8 SERPINA12 TACC3 TUBA1C TUBB TUBB4B

Set: BL8297 (CLASP1)
